RNA cap binding
Candidozyma auris, Gene Ontology annotations

Binding to a 7-methylguanosine (m7G) group or derivative located at the 5' end of an RNA molecule.

Identifier: GO:0000339
Parent terms: is a RNA binding
Child terms with annotated genes: RNA 7-methylguanosine cap binding (2)
Aspect: molecular function
Evidence codes: IEA electronic annotation

Genes annotated directly (1):
- B9J08_000819: enables, IEA

Further genes annotated to more specific terms (2):
B9J08_000719, B9J08_004069
